Organism: Homo sapiens
Source: Harmonizome dataset HMDB Metabolites of Enzymes
Set type: metabolite
Association: protein-metabolite associations by manual literature curation
Measurement: association by literature curation

Genes (34):
- APOA1 (apolipoprotein A1)
- APOA4 (apolipoprotein A4)
- APOA5 (apolipoprotein A5)
- APOB (apolipoprotein B)
- APOC3 (apolipoprotein C3)
- APOE (apolipoprotein E)
- CD36 (CD36 molecule (CD36 blood group))
- CEL (carboxyl ester lipase)
- CES1 (carboxylesterase 1)
- CETP (cholesteryl ester transfer protein)
- CPT1A (carnitine palmitoyltransferase 1A)
- CPT1B (carnitine palmitoyltransferase 1B)
- CPT2 (carnitine palmitoyltransferase 2)
- DGAT1 (diacylglycerol O-acyltransferase 1)
- DGAT2 (diacylglycerol O-acyltransferase 2)
- LIPA (lipase A, lysosomal acid type)
- LIPC (lipase C, hepatic type)
- LIPE (lipase E, hormone sensitive type)
- LIPF (lipase F, gastric type)
- LIPG (lipase G, endothelial type)
- LPL (lipoprotein lipase)
- MGLL (monoglyceride lipase)
- MOGAT1 (monoacylglycerol O-acyltransferase 1)
- MOGAT2 (monoacylglycerol O-acyltransferase 2)
- MOGAT3 (monoacylglycerol O-acyltransferase 3)
- MTTP (microsomal triglyceride transfer protein)
- P4HB (prolyl 4-hydroxylase subunit beta)
- PLB1 (phospholipase B1)
- PNLIP (pancreatic lipase)
- PNLIPRP1 (pancreatic lipase related protein 1)
- PNLIPRP2 (pancreatic lipase related protein 2 (gene/pseudogene))
- PNPLA3 (patatin like domain 3, 1-acylglycerol-3-phosphate O-acyltransferase)
- PNPLA4 (patatin like domain 4, phospholipase and triacylglycerol lipase)
- SLC27A1 (solute carrier family 27 member 1)

Gene set: TG(18:1(11Z)/20:3n6/22:5(7Z,10Z,13Z,16Z,19Z))
Link: http://www.hmdb.ca/metabolites/HMDB49468
